GO term: galactosylceramide biosynthetic process
Species: Gallus gallus
Database: Gene Ontology annotations
Description: The chemical reactions and pathways resulting in the formation of galactosylceramides, any composed of a ceramide backbone covalently linked to a galactose. The galactose can be sulfated or further elongated with one more monosaccharide often a sialic acid.
Identifier: GO:0006682
Synonyms: gala-series glycosphingolipid biosynthesis; galactosylceramide anabolism; galactosylceramide biosynthesis; galactosylceramide formation; galactosylceramide synthesis
Parent terms: is a galactosylceramide metabolic process; is a glycosphingolipid biosynthetic process; is a galactolipid biosynthetic process; is a ceramide biosynthetic process
Aspect: biological process
Evidence codes: IBA biological aspect of ancestor; IEA electronic annotation

Genes annotated directly (3):
- FA2H (fatty acid 2-hydroxylase): involved in, IEA
- GAL3ST1 (galactose-3-O-sulfotransferase 1): involved in, IBA
- UGT8L (UDP glycosyltransferase 8 like): involved in, IBA
